# Regulation of Complement cascade

Organism: Rattus norvegicus
Source: Reactome, Enrichment Map gene sets
Note: members projected from human orthologs

Genes (123):
- C9 (complement C9)
- ENSRNOG00000064085
- ENSRNOG00000071091
- C3 (complement C3)
- Iglc1 (immunoglobulin lambda constant 1)
- Cd19 (CD19 molecule)
- Cd55 (CD55 molecule (Cromer blood group))
- ENSRNOG00000068055
- C5ar2 (complement C5a receptor 2)
- Serping1 (serpin family G member 1)
- Cpn1 (carboxypeptidase N subunit 1)
- ENSRNOG00000064041
- Cpn2 (carboxypeptidase N subunit 2)
- ENSRNOG00000064582
- ENSRNOG00000063340
- ENSRNOG00000067603
- ENSRNOG00000066010
- Igkvl13 (immunoglobulin kappa variable like 13)
- ENSRNOG00000068059
- AABR07065813.1
- ENSRNOG00000063422
- ENSRNOG00000070091
- ENSRNOG00000063707
- ENSRNOG00000063341
- AABR07065808.1
- ENSRNOG00000069766
- ENSRNOG00000066203
- Elane (elastase, neutrophil expressed)
- Cfi (complement factor I)
- Cd81 (Cd81 molecule)
- ENSRNOG00000070812
- ENSRNOG00000062762
- AABR07060971.1
- ENSRNOG00000064481
- C2 (complement C2)
- ENSRNOG00000062682
- ENSRNOG00000069427
- C1s (complement C1s)
- ENSRNOG00000066380
- ENSRNOG00000066812
- ENSRNOG00000064245
- AABR07061001.1
- Igkvl12 (immunoglobulin kappa variable like 12)
- Cfhr2 (complement factor H-related 2)
- Ighl4 (immunoglobulin heavy chain like 4)
- ENSRNOG00000067010
- AABR07065812.2
- ENSRNOG00000069193
- ENSRNOG00000065564
- ENSRNOG00000066785
- C4a (complement C4A (Rodgers blood group))
- ENSRNOG00000070933
- ENSRNOG00000065855
- ENSRNOG00000066926
- Clu (clusterin)
- ENSRNOG00000070832
- ENSRNOG00000067516
- Cpb2 (carboxypeptidase B2)
- ENSRNOG00000065181
- AABR07065782.1
- ENSRNOG00000066814
- Igkvl-ps6 (immunoglobulin kappa variable like, pseudogene 6)
- C1qb (complement C1q B chain)
- C1qc (complement C1q C chain)
- ENSRNOG00000066406
- ENSRNOG00000067883
- ENSRNOG00000070816
- C3ar1 (complement C3a receptor 1)
- C1qa (complement C1q A chain)
- ENSRNOG00000067273
- ENSRNOG00000065237
- ENSRNOG00000064061
- C5 (complement C5)
- ENSRNOG00000067679
- ENSRNOG00000066867
- ENSRNOG00000067643
- C5ar1 (complement C5a receptor 1)
- ENSRNOG00000069491
- ENSRNOG00000065406
- ENSRNOG00000066922
- ENSRNOG00000063572
- ENSRNOG00000068847
- ENSRNOG00000063148
- C4b (complement C4B)
- ENSRNOG00000069901
- ENSRNOG00000070192
- ENSRNOG00000068499
- ENSRNOG00000066072
- Igkv2-112l1 (immunoglobulin kappa variable 2-112 like 1)
- ENSRNOG00000062915
- ENSRNOG00000069940
- Igkv8-30l1 (immunoglobulin kappa chain variable 8-30 like 1)
- ENSRNOG00000065670
- F2 (coagulation factor II, thrombin)
- ENSRNOG00000068381
- Igkvl10 (immunoglobulin kappa variable like 10)
- Cr1l (complement C3b/C4b receptor 1 like)
- ENSRNOG00000063791
- Cr2 (complement C3d receptor 2)
- C1r (complement C1r)
- ENSRNOG00000066431
- Cfh (complement factor H)
- ENSRNOG00000062853
- ENSRNOG00000065629
- ENSRNOG00000071049
- AABR07034730.2
- Igll1 (immunoglobulin lambda-like polypeptide 1)
- ENSRNOG00000070810
- ENSRNOG00000070244
- ENSRNOG00000067025
- ENSRNOG00000063550
- ENSRNOG00000070247
- ENSRNOG00000065675
- ENSRNOG00000065690
- ENSRNOG00000069828
- ENSRNOG00000062976
- ENSRNOG00000066971
- ENSRNOG00000063329
- ENSRNOG00000062324
- ENSRNOG00000065160
- Cd46 (CD46 molecule)
- ENSRNOG00000066904
- ENSRNOG00000067233

Identifier: R-RNO-977606.1
